Factor: E2F8 (E2F transcription factor 8) (part 8 of 8)
Species: Homo sapiens
Database: GTRD 20.06
Method: at least one ChIP-seq meta-cluster of the factor in the promoter, -1000 to +100 bp from the transcription start site

Bound genes, continued:
ALDH5A1, FLAD1, CHMP6, GPR161, ENSA, ENSG00000270788, UTP15, AC090791.1, HSPBP1, HAPLN1, ISYNA1, SPATA18, CHPF, MKRN3, TPD52L2, DERL2, KLHL2, AC091045.1, LOC105373888, SAP18P1, UBE2D4, ENSG00000241721, RPL10, BRD4, H3C9P,
TIMMDC1, ENSG00000260572, DERL3, AJUBA, STMND1, APTX, LPP, TGFBR3L, HSBP1L1, NECAB1, RPL22L1, ASAH1, LOC101929470, XRCC2, DTWD1, ENSG00000267173, PCYT2, EGR1, LYRM2, ENSG00000279198, ENSG00000263788, ENSG00000253395, CARHSP1, LINC01337, POLR1G,
POGK, LINC01315, CSPG4P13, PDS5B, FRG1, EXOSC8, ENSG00000235151, ENSG00000235988, TSPAN1, UNC45A, CACNB1, CA4, ABLIM2, AC016588.2, RNU6-628P, URGCP-MRPS24, ANKRD30BL, ENSG00000262959, FAM181B, SNIP1, LCN12, BAG3, ENSG00000279444, AC087362.2, VAV2,
ENSG00000228835, SLC5A6, KCNRG, S1PR4, VAV1, ZBTB21, AC009133.2, ARHGAP23, AC009720.1, RNU6-2, LCN15, ENSG00000283580, LOC101929657, THOC7, MANF, CDK3, AL008635.1, FAM184A, NCOA4, HOXA13, MIR520G, AC015726.2, AC019254.2, GOLM1, LRSAM1,
CIT, ZNF565, LOC100288416, RNU6-531P, AL135818.1, LOC110467523, CPNE6, MAP2K7, U3, ATAD3B, AC114956.3, ENSG00000224093, SP3, RHEB, PIGR, LINC02243, PTCHD1, RNU6-1119P, TMEM101, KICS2, RABEP2, YY1AP1, SUCLA2, AC008883.1, TMEM39B,
MRNIP-DT, MTPN, VIRMA, TP73, GDF6, PADI4, DNAJC25, EIF2D, ARL8B, TNNC2, ENSG00000235513, ATF7-NPFF, PSMD6, AP002358.1, ENSG00000267506, CAPN14, GPR84, KDSR, MAGI3, RNF138P2, MT-TV, PIGBOS1, ZNF892, FKBP7, AC004854.2,
IGLV11-55, ENSG00000251604, CCDC42, ENSG00000223745, SUPV3L1, B3GNT6, DUS3L, TVP23C, IWS1, MTREX, ENSG00000217786, ACBD3, ENSG00000229388, PHAF1, C10orf143, AC005606.1, FTSJ3, ALPK2, CSRP1, Z82244.2, SLC15A3, DLC1, RESP18, TRIOBP, SLC51A,
ENSG00000226553, IL1B, GADD45B, TBX18, RASGRF1, AP001619.1, SIK2, MARCHF9, ENSG00000223508, ENSG00000260213, ENSG00000259132, SFMBT2, RNF44, ENSG00000235518, RNU6-75P, EIF4E1B, SLC44A1, MAPK8, MIR3147, STX1A, KXD1, AC010336.1, ENSG00000253227, AHCYL1, HPF1,
MIR17HG, GPR139, KCNH2, ARB2A, EPN1, ERBB3, ENSG00000196951, KCTD3, FZD4-DT, KRT16, EIF3D, TEX10, ENSG00000230124, FTL, ENSG00000281039, NOS2, SLC35G1, C2CD2L, CHCHD4, ENSG00000216378, FLJ13224, ZHX3, CCN1, TMEM78, ADA2,
JMJD7, ENSG00000116957, HHLA2, RBM33-DT, KCTD7, FCHO2, INTS8, TCF3, RAVER2, MYF5, ADGRA1, AP002433.1, ENSG00000271495, MCHR1, CCNL2, LHFPL4, VAV3-AS1, CRISPLD2, ENSG00000228350, GSKIP, PRIMA1, AC008581.1, ZDHHC16, B4GALT2, AC092944.1,
ZNF204P, MIR4777, SCARNA2, AL691432.2, MIR802, LOC105370906, ZNF354A, TMEM167B, ZBTB11-AS1, FBLIM1, PTENP1, DSCAML1, DRC2, VENTXP1, MCAM, MT1E, IQGAP1, RN7SL688P, MIIP, NDUFA9, ENSG00000226822, SLC5A2, HBM, LDHD, SRI,
VPS45, CABP4, LACTB2, ENSG00000244619, SLX4, CEP78, MYO1A, TRAJ26, TRAF3IP2-AS1, AL008636.1, ENSG00000236591, RND2, FRG1JP, ENSG00000271741, PLCXD1, MIR4530, SLC15A1, ENSG00000279144, PABPC1, ENSG00000281613, ENSG00000257254, AL034397.2, PPL, ATP13A2, ENSG00000248861,
ABCB9, ENSG00000255293, RPGRIP1, NUDT4, MINPP1, SLC30A8, LOC105369728, AC211433.2, ENSG00000266913, AC116021.1, PGM2, POMT2, AC139493.2, AGBL5-AS1, ARMH4, JMJD8, TULP4, ADRA2A, ZNRD2, AC010422.2, LEF1, ENSG00000226149, AC006449.6, ESYT3, LINC01194,
CLIP2, GADD45A, CD37, ENSG00000228616, ENSG00000279988, FBXO38, DUT-AS1, NEDD1, ENOSF1, AC003092.1, ADTRP, HYAL2, TXNDC16, WDSUB1, ENSG00000220412, ABCG4, STXBP5, AAR2, EIF2A, LOC105372295, RASGEF1B, BRCA2, NUP35, ENSG00000262583, NQO1-AS1,
FRMD3-AS1, MCTS1, H2AC15, COMMD5, WDR18, ENSG00000239969, GTF2IRD1, BBS9, ZNF649-AS1, TSC22D1-AS1, STIP1, CCR1, ARX, RNU6-314P, SMPD3, CPLX3, RN7SKP206, KIF13A, SEPTIN7P11, HTR3A, ERFL, DNAH1, OSBPL5, GAPDH, PAQR5-DT,
SYNDIG1L, RNY1P13, ENSG00000268186, KMO, CNTN5, MRPS9, ENPP3, NANOS1, ADAMTS6, VPS4B, GPR137, BRD8, TRAV8-4, ENSG00000233672, LOC105371279, SLC22A15, DHX9, SPTLC3, RPL32, PGGHG, TASOR, HADH, LINC01410, ULK2, IDH3G,
COL4A4, ENSG00000269009, TBCB, ENSG00000224647, ENSG00000229647, ENSG00000254692, EFCAB6-DT, AC104457.2, EYA3, BNC2, TLCD2, AC118553.1, ORMDL3, MIR5588, TBC1D32, CNOT2, AC023301.1, NBR1, S100A4, CDCP2, PRG2, FBXO30, OCLN, LINC02722, H2AC11,
WHSC1L2P, FUNDC2, ENO1-AS1, AGK-DT, OR6J1, ENSG00000269646, FDFT1, ENSG00000237301, NRXN1, NR4A1, TMEM217, SKP1, RDH5, ENSG00000261439, RTCB, CASP8, ENSG00000236021, TGFBRAP1, MR1, SNORD37, SP5, EMX2OS, ZNF25-DT, POU2F2, AL590867.1,
EBF3, LCN2, RBBP9, MRPL49, ZMAT4, BPGM, MFN1, PSD, APLN, PPIL2, PROS1, WWC2, MIR3677, TTPAL, CYB5D2, LINC01833, AC020934.2, SERPINB12, REPIN1, ENSG00000279635, HECW2, FDXR, SIRT3, ENSG00000274760, LINC01003,
ENSG00000250658, ENSG00000279799, RNA5SP528, ABHD14A, RPS6KB2, SLCO4A1-AS1, ENSG00000226570, PSMA7, RSL1D1, ENSG00000270775, ENSG00000267001, SCAMP4, MAP7D1, GPATCH2L, MARCHF4, SCYL3, AFDN, MTURN, MALT1, LINC01586, AF213884.3, LSM1, ENSG00000203321, MAPRE3, LOC124905150,
KRT18P44, CD48, IFITM3, LOC124903031, CD180, ENSG00000265015, HEIH, JMJD1C, USP13, ENSG00000236255, OSBPL8, GFY, ENSG00000254140, ENSG00000229723, RPS16, SIX2, AC084083.1, VWA8-AS1, AL121890.3, KCNH5, ENSG00000256591, MTCH2, DLG1, L2HGDH, VAT1,
MMACHC, CCDC22, ENSG00000280331, FERMT3, ENSG00000282278, BARHL1, TNK1, TNNI3, WBP2, TCAM1P, ENSG00000257433, PES1, CLC, RNU6ATAC34P, COTL1, RN7SL473P, RN7SL449P, ZNF775-AS1, USPL1, ENSG00000270764, ENSG00000263370, UBXN10, ZDHHC12, THAP1, ENSG00000218027,
TRIM14, TSPAN13, WFDC3, CAPN10-DT, ENSG00000203441, ENSG00000270846, KLRG1, RITA1, TTC12, C6orf132, LINC00687, HMGN4, RPGRIP1L, ENSG00000259827, ZFP14, ENSG00000268784, SGO1, SLC1A2, Z69720.1, IL16, SLC28A2-AS1, ZNF546, ZAP70, TPPP, MBOAT4,
ENSG00000279663, URM1, FAM76B, USP22, CDK5RAP2, ENSG00000233456, PLK1, HDLBP, VGLL3, CTNNA1-AS1, MECR, ENSG00000151327, HUNK, IFT88, RHOT2, TBK1, TEF, COL1A1, MRPL34, ENSG00000223935, PIK3CD-AS2, RBM8A, GCK, DGCR6L, PRR16,
TMEM65, RPS15, STAR, ENSG00000281126, LINC01124, GIPR, NDP-AS1, MEIG1, KDM4A, ATP5MF-PTCD1, SLAMF8, RNA5SP390, MIR4458HG, HBZP1, TDRP, TTC17, ENSG00000258446, ENSG00000125695, MED12L, EXOSC9, FHIP1A-DT, ZNF627, AC013726.1, ENSG00000215368, TKTL1,
MFSD12, SND1, TBC1D24, PROX1, AC091062.1, BORCS8, MAP3K1, NUDC, KIR2DL4, LINC00661, RIC8B, GAREM1, EPOR, NME1-NME2, TSN, ZNF33A, NAPRT, BLTP2, EVA1A, LINC00339, CCDC194, FURIN, RNA5SP295, ATM, R3HCC1,
AC008686.1, EPN2, H4C6, LBX2, DPH7, PKP4-AS1, WNT3, AC068025.2, UBE2C, SRPK2P1, MAB21L4, PRAME-AS, PSMB9, CCND1, SKAP2, AANAT, ZNF790, AC093732.2, AC090198.1, ENSG00000278861, AC022874.1, TLR9, MOB3A, WDFY3, ENSG00000253102,
ZNF292, SIGLEC9, LINC01929, SGTA, AL121845.4, LEO1, LRRC74A, TRNT1, VPS54, PPP1R13B, SLC1A6, MED8, ENSG00000260526, XPNPEP3, YWHAH, ZNF566, COQ3, CCNY, LINC02864, ZNF626, ENDOD1, CHN2, TMEM202, CCDC102B, LGALS3,
ZNF708, NDOR1, TGFB1, TRD-AS1, ENSG00000267299, ENSG00000279300, CARD11-AS1, DENND5A, EFNB1, AC132216.1, SNX10-AS1, NCALD, NVL, AC006511.4, ENSG00000232788, AL160006.1, RYK, NCDN, ENSG00000224614, H2BC9, TECPR1, NUDT1, PRH1, ADGRA2, CYC1,
NTN1, ANKLE1, KRT23, NPY6R, CHRNA5, ENSG00000280828, AC068189.1, ZMIZ2, ATP1A3, GLYATL1, LIN9, ENSG00000211829, BBC3, LINC01531, CHD5, LINC02983, HNRNPU, NKIRAS2, FAM187A, SCAP, SYAP1, ENTPD2, REEP5, SMPDL3A, ENSG00000253917,
SLC67A1-AS, USP48, IZUMO2, RNU6-1110P, ENSG00000179038, CDC42SE1, LAMC1, SEMA6B, RPL21P116, TMEM51, PCDH8, CEACAM16-AS1, SLC4A8-AS1, DDX39B, SLC25A5, BIN2, ARHGEF10L, MSH5, AL357140.2, YOD1, SRSF11, CCDC146, ZNFX1, ENSG00000258830, FSIP2,
ENSG00000279879, AP000692.2, MIR4522, EPB41L3, SH3BGRL2, ENSG00000240216, ADCY10, ADGRF4, UBIAD1, UBQLN4, RBM38, UTP18, CARS2, MAP7-AS1, PLB1, POFUT3, LINC02954, ENSG00000280890, ENSG00000232098, DLAT, DENND2A, EIF4EBP2, OCIAD2, ZBTB20-AS4, CCDC6,
FSCN2, ENSG00000263917, AC243830.3, SNORD52, PRIMPOL, TUBGCP3, ABLIM3, ZNF185, LNPK, SLC30A9, MRM2, RUNX3, DYNLL1, COL9A2, MIF, EGFR, VASH1, FGF19, PLPP6, TMIGD3, ENSG00000223485, ENSG00000253912, DUSP14, RPS12, NDC1,
H3P9, MGAT2, ENSG00000232874, LRRC32, MINCR, ATP8B2, GRK2, NXF1, RAVER1, ENSG00000254973, ZZZ3, PRR14L, KCNIP3, LINC01336, ZCCHC9, SGK3, ENSG00000244310, MIGA1, AL583722.2, CCDC97, MAFG-AS1, RBMS3-AS3, ENSG00000265028, RTF1, LRRC17,
ASB7, PABPC4, LINC00960, LY6K, PPP4R3B-DT, ZC3H13, MIR6860, SCUBE1, LINC01582, BIN3, CDC7, CWC22, TAOK3, CTNNA1, ENSG00000259586, C3orf18, H4C12, CNTROB, CNBP, CR1L, PHKG2, RB1-DT, FSTL3, SPECC1L-ADORA2A, NR1H2,
SLC25A53, TTI1, NPPC, AREL1, FKTN, MAP3K2-DT, ENSG00000260475, AC092120.1, WDR5, TMC8, NADK2, ZNF503-AS2, AGAP3, ARF4, TARS1, INTS1, TRMT44, STIM1-AS1, RNU2-2, MIR3160-1, RAMP1, RRAGB, GGACT, ZC3H12A, CEBPB,
B3GAT1, ENSG00000271309, NGFR, MFAP1, DAPK2, FOXA1, KANK1, LYPD6B, GTF2IRD1P1, ITGB5, BPIFB2, HOXC13-AS, QTGAL, AC245884.9, ENSG00000211683, RXFP1, DRD1, CD53, TCF15, CYP2R1, LOC101928499, RSPRY1, ENSG00000236153, FAM76A, MTBP,
FAR2, DRG1, DNAH6, POLE2, ZMAT3, HENMT1, DGKD, AC010980.1, ATP6V1H, RNU6-947P, INO80B, AC067817.2, DEGS2, CX3CL1, CEBPD, FABP2, POMT1, POMZP3, SRGAP2C, ZNF417, GRINA, FGFBP2, TTC39B, FAM169A, ENSG00000249996,
PAFAH2, ENSG00000230658, ENSG00000269473, LINC01399, ZIC2, SC5D, COMMD10, TRAV8-6, IFT70A, IER3IP1, SPACA1, FBXL13, CLN3, INTS3, SGCZ, EIF2AK3, TAGLN, ATP2C2, PLXNC1-AS1, LINC01215, RORA-AS1, AC084346.1, PELP1-DT, PELP1, OCM2,
TRAF3IP3, NR2E1, GULP1, ENSG00000254079, MIR5708, TEN1, CNN2, CIMAP2, ALKBH3-AS1, OXGR1, ZNF585A, NAP1L4, ZNF181, MCTP2, ENSG00000223734, PUSL1, ENSG00000273345, CFAP69, PPP1CC, AQP5, RPP30, ZFAT, UCHL3, AC137834.2, MPZL2,
STX5, METTL5P4, ENSG00000238279, AL121829.2, PEX11B, AOX1, TRIM50, MIR4664, AGPAT1, MIR106B, TCTA, ENSG00000280022, NPPB, ZNF229, NAIF1, PSMA3, AKAP19, FBXO10, AL365434.1, AL136309.4, DCLRE1A, NUCB1-AS1, AL133330.1, IFT52, LINC00937,
DUSP10, STXBP2, CCL4L2, MS4A5, NDUFA6-DT, APPL2, SPATA33, DBP, TSHZ2, GPD2, CAMLG, SPRY4, PDP2, AL358790.1, LIN28B, ENSG00000282413, CHST10, DCLRE1C, CHMP1A, MIR4437, CTDSP2, ACTL11P, AMOTL1, SLC2A12, CASK,
SPATA24, AC145207.7, ANKRD10, ENSG00000235415, AC009133.4, LRRC71, CCDC162P, PHLDB1, HUS1, CPN2, CLCN3, HGSNAT, DEF6, MAN2A1, BRINP3-DT, COPZ2, RN7SKP67, LINC01353, GTF2H1, LOC105372710, OR1X5P, SCGN, CD24, SCRIB, C19orf67,
PTPN7, CACNG4, PSD4, C20orf204, PPP1R14B-AS1, AC090206.1, INPP5A, RGS16, WWTR1-AS1, ECHDC1, AC009088.2, FANCB, GYS1, RAD1, ENSG00000227632, ENSG00000224043, AC078962.3, CASP4LP, GIMAP5, ENSG00000279096, FABP5, GTF2E2, GAN, RGMA, ZNF850-DT,
ATXN10, RPL7P18, ENSG00000279766, ENSG00000215158, ENSG00000223514, LAMTOR3, STK33, NKX2-2, JAZF1, HSDL2, AC005229.4, NEGR1, ENSG00000260403, ENSG00000235522, AP002770.1, AC005304.1, IGSF8, PALLD, MIR186, KIF2C, PIK3CA-DT, COIL, ENSG00000237797, GPR158, RTEL1,
IARS2, MAPT, ZNF532, ACSF2, KLC4, MIR6745, PIGZ, NUDT16, SHROOM3, HNRNPA1P49, AC135012.2, RNU6-1013P, SNORD59A, OCLM, MVB12A, PRKRIP1, SHTN1, PTGER2, MTND6P4, TNR, TDH-AS1, RNF43, KRT15, CD99L2, PCDHGA2,
LRRC37A3, SRP68, LINC02471, AP003900.1, FAIM, ZNF746, ADAMTS10, ANKRD39, ENSG00000258082, PREX2, ENSG00000258539, ADAMTS15, AC023906.3, PSEN1, PACRGL, ENSG00000266282, TMEM141, KCNJ1, CSH2, TRIM52, SMARCA4, TMEM59, AF129075.2, CCDC3, NCOR1,
TRPM8, HEATR3, FRG1-DT, ENSG00000214433, SEL1L3, FRY, BCL2L13, RPH3AL-AS1, THOC1, ENSG00000272617, KRT10-AS1, HMGA1, LOC124900346, AC010132.4, ENSG00000238139, ANKRD11, BMP2, SPI1, C20orf141, AC095057.2, EXD3, ENSG00000237920, IL6R, LBH, TMC6,
PDCL, ITIH1, AC008280.3, DYSF, SCN5A, SLC25A36, MME, TSPAN15, ANKMY2, GDF15, ENSG00000235366, IPO8, SIAH1, UBE2V1P4, POLR3GL, DICER1-AS1, DORIP1, GGNBP2, ATG4D, ZNF607, DNM1, MAP3K20-AS1, ENSG00000244479, RBM26, S1PR5,
NPNT, ENSG00000214900, ZNF814, ELFN2, ETFRF1P1, DNAJA3, MRRF, MIR6790, ENSG00000267022, ENSG00000241754, IGFBP5, ITGB1BP2, ENSG00000229220, MMS19, COMMD5P1, KTN1-AS1, POLR3E, PHYHIP, AC145285.2, GTF2H3, NECAP1, NBPF11, MIR1302-3, MRPL3, LOC124904795,
MYORG, VPS33B-DT, ENSG00000260714, CHIC2, ZNF226, NHP2, ATG13, LINC00847, PRR5, KANTR, ENSG00000256742, PTGS2, WBP2NL, ENSG00000267014, LOC105375878, SMG1P4, ADAD2, TYRO3, SYNM, UBXN2A, USP4, SDHA, ESPL1, AC243960.1, VHRT,
PARK7, RNU6-353P, IQCH, MZT1, AKAP2, ENSG00000256206, EEF1A1, RERE, MNAT1, TRIR, ENSG00000259712, ENSG00000274396, TMEM82, LTBP2, LOC100652758, ENSG00000280136, RPS20P20, VIPR1, FHIP2A, TRIM6-TRIM34, MIR4251, NCK1, AC142472.1, LRRC61, SMNDC1,
RN7SL444P, HNRNPDL, LYST, ENSG00000272967, AL121759.1, NRBP2, BCAS3, DAP, UNC5D, RGS22, HMGXB3, ZNF407-AS1, ENSG00000277502, MIR635, STAG3L1, TDRD7, SLC41A3, CSTF2T, AC012464.2, DNAAF9, MRPS26, ZNF552, CEP57, ENSG00000235350, LAIR2,
SNRPB, MT-TP, MYDGF, GPX8, FIG4, GUCY1B1, LRRC2, FAM174A, DENND4B, GNG2, DRC4, LINC01574, ASIC3, RRP7A, ESCO2, PNPLA8, PDGFA, IL12B, CSTA, PRSS33, FEM1B, MIR25, LINC01449, CCDC88C-DT, DTWD2,
AL031432.3, BEAN1-AS1, ST13, SNORD71, CLEC11A, ENSG00000263620, ENSG00000236869, NKX2-1, RRS1, SFI1, MMP11, ENSG00000274086, AC068196.1, MKLN1-AS, DACT1, TMEM18-DT, MTUS1-DT, AC245052.1, ANKRD50, PPP1R1A, LINC00574, PGM1, LIFR, ENSG00000258048, KDM6B,
RWDD2B, PRRG4, TMEM87B, ENSG00000260093, IKZF2, AL669970.2, LINC02590, SMPDL3B, ZBED5-AS1, DYNLRB2, POMK, AC007785.1, KLHL22, ENSG00000273049, SLFN13, SURF1, RN7SL774P, TMEM17, LINC02167, LINC03021, NEFM, ZNF23, NDST2, RAP1GAP2, ATL3,
ENSG00000279699, MIS18BP1, AC132807.1, RPL12P6, KRT7-AS, PLPP4, CCP110, MIR3613, HILPDA-AS1, MUC6, ENSG00000261092, EIF2S1, FZD7, AP002478.2, HDAC11, BUD31, EPM2AIP1, ZDHHC18, TIMP2, LINC01815, IFI27L1, AC007881.3, ZNF322, AGXT2, CCDC127,
MIR100HG, FAM50B, OAZ1, LRRN1, SGTB, AC069185.1, SPOP, ENSG00000237749, DCDC2, CAMK2N2, AC025580.3, AP000233.1, RILP, SGIP1, ENSG00000237980, FMNL2, ENSG00000259319, MRPL36, TNS4, DIS3L2, CYP1A1, GTSE1-DT, H3P21, OAS1, AP001180.2,
IL20RB, ATXN7L3B, ENSG00000238150, LINC02541, BORCS6, LIX1L, FUT4, ATOSA, RALGPS1, ENSG00000278217, CABIN1, ENSG00000184012, THBS3-AS1, SLC36A3, CHDH, DANCR, CAMK2B, SERTAD3-AS1, TMT1A, MTG2, FKBP8, CD101, ZIK1, RAD54L2, TYW1,
ENSG00000259273, DOCK9, FBXO34, ECI2, MIR1910, RPL7P50, N4BP3, IFT46, HACE1, FBLN2, GEMIN7, LOC100289230, SEPTIN11, ENSG00000279908, ENSG00000247381, MCM8-AS1, TNF, ASCL1, DCXR-DT, AL450267.1, WNK2, RPS11, NCK2, PPP1R1AP1, AC135178.4,
AL021026.1, FRMD4A, ENSG00000206828, HLA-B, RNVU1-19, IL6ST-DT, SLC30A7, GPR146, RNU4ATAC, METAP1, TRPV3, BHLHE22-AS1, IL2RB, ENSG00000271200, UHMK1, DKC1, INKA1, AC104758.2, NDUFB9, ARHGEF19, ENSG00000253228, ENSG00000278879, MIR4999, ENSG00000253695, ABRAXAS1,
IFRD2, MTX1, C16orf90, ENSG00000268614, ENSG00000253799, MAP7, LINC03034, MLF1-DT, NFKBID, LOC107986837, LRP12, PSTPIP2, C1GALT1, AGBL5, PHF23, FGFR4, C11orf91, DCLRE1B, ENSG00000218198, NDUFA6, LINC02900, GABRD, KBTBD2, ESRP2, APBA1,
LMNTD1, MAST1, MIR4276, TPRKB, KCNJ10, HIPK1-AS1, ENSG00000235115, PIGU, SLC26A7, VPS51P11, MTND4P24, KIF26A, DYNC2LI1, ZNHIT2, NLRP14, ARHGAP28, C1GALT1P3, ENSG00000279609, MIR194-1, ANO10, RAD51AP2, RNU6-897P, ENSG00000253535, TPX2, OCIAD1-AS1,
GAL3ST4, APOA5, AC012676.1, ABHD15, NBR2, ENSG00000250622, PNPLA6, AC005740.4, AL137078.1, DRAM2, LOC101927557, MYO1C, AL591926.5, MBLAC2, ENSG00000279741, CYP11A1, AL358472.4, PDIA5, BST2, RNU6-62P, KAT6B, ENSG00000280177, ENSG00000254786, PLEKHS1, MED15P9,
SUPT20HL2, CPAP, HMGN2, RSPH4A, SOCS6, AC091167.5, PWP1, RPL36AL, TMEM128, TNFRSF21, MCM2, UNKL-AS1, REEP3, ENSG00000249209, JMJD1C-AS1, CCL25, DNMT3B, ZNF28, PIBF1, MIR30C2, LOC100505942, NCAPH2, AC083841.3, ZNF189, EXTL2,
ST7-AS1, IGLL1, ENSG00000231566, ENSG00000255035, POLG2, STX5-DT, ACSL4, TUFT1, GDF11, TFRC, CGB1, MRPS15, FNDC5, NME5, DLX3, POLQ, SMARCB1, LGALS8, ENSG00000279334, TTC22, NUDT14, ODF2, CLK3, ENSG00000253563, LINC01609,
Z98884.1, PRLHR, MPND, ENSG00000228998, PPM1L, MMP20, AGMAT, ZNF207, ZNF32, CHKB-DT, PCOLCE-AS1, ENSG00000249773, FBXL16, ITGA9, MST1, PPEF1, PECAM1, TTC28, RN7SKP276, ATP1A1-AS1, RMDN1, DNASE1L3, TMEM97, ZNF440, ATP8B1,
POLL, YIPF3, AC091563.1, ARRDC2, ZSCAN5C, RPL10A, ACAP3, NDEL1, U2SURP, METTL15, GOLGB1, ENSG00000246100, SLC36A4, GLOD4, LINC01550, MPO, SNAP23, ENSG00000280530, ENSG00000259723, ZNF775, FSCN1, ASCL5, CPSF6, ENSG00000168852, ENSG00000267282,
RRP1, NACAD, MIR1225, ELP1, NFAT5, CLTA, ALKBH8, MIR6781, AC008622.2, ST20, SLC47A1, ITGAM, ORMDL1P1, CAMK1, EFNA3, ENSG00000260033, AC130343.2, KBTBD3, SRMS, ENSG00000252410, PISRT1, CBX6, ENSG00000228839, AC113382.2, COX7B,
ACAD10, TMEM161A, GSR, CIMAP1B, PFN2, PACS1, CLDN15, LOC124904546, MFSD6L, CATSPERD, AGA-DT, ENSG00000267581, RPS6KA1, AC073263.2, SOAT1, SLC26A2, SEPTIN8, ARHGDIA, PYCARD-AS1, GPR65, PYGB, TOP3A, AC064836.3, SNX25P1, ENSG00000277324,
RAB12, EIF2AK3-DT, USP7, CTNS, ARHGEF3, ENSG00000258186, SLC9A8, ENSG00000250644, IMMT, MOSPD3, ZFP1, ENSG00000214826, TMEM181, PIWIL4, NLGN1, ENSG00000270136, PLAGL1, HEPHL1, ENSG00000255517, EFR3B, HEXB, FRMPD1, ENSG00000279069, NDUFAF7, BLOC1S3,
ADCY6, TSC1, LRRC20, ENSG00000269037, SPAG8, SAMMSON, NPR3, SPATA20, ANKFY1, IFI44, SPNS3, ZNF165, RNU6-696P, IBTK, HTR3D, LZTS2, LMNTD2-AS1, PRPF39, KIAA0319, LEPROT, AC011509.1, SNORA10, ENSG00000237008, CASP4, FXYD6-FXYD2,
SLC25A25, LOC124901508, UBE2E2-DT, TMA7, TRIM39, GDF5, ENSG00000259826, TMED1, IL36R, KRTAP3-1, SNRPD1, TAB1, WIPI1, SNX33, ARRB2, NEURL4, AC092067.1, LINC01507, BCAR1, TRMT1, CFAP119, NFE2L3, RPL23AP82, PAPLN, PTCD1,
FANCE, CCDC137P1, ENSG00000225981, DMTF1-AS1, ENSG00000258117, SPART-AS1, ZNF79, ENSG00000260924, UBE2E3, SNRPG, H1-2, ATP5F1B, ENSG00000276116, SPIN3, EIF4A3, ENSG00000225369, TIPE1, RNF152, WARS2, TIE1, DNAH7, ENSG00000260641, ASH1L-AS1, ENSG00000262539, WNK1,
CGN, AP004609.3, GRID1, OR5H7P, ANKRD27, MIR6068, PEG10, CCDC34, RPL28, ATN1, AL136982.7, PNMA3, EMG1, ART3, CPT1A, LOC105376944, AL138767.1, SP9, NCBP3, PET117, MIR6769B, KLF10, LINC02980, SLC30A6-DT, LINC02352,
ENSG00000274272, SCNN1G, LINC00942, ENSG00000201581, DPH6-DT, MEGF8, CLDN3, ENSG00000224032, SIDT1, RCC1, ZNF280B, SUCO, PSMB8-AS1, ENSG00000258655, ENSG00000235084, MTARC1, LRP11, ENSG00000237438, TMEM183A, PRH1-PRR4, ENSG00000205464, IGDCC4, ENSG00000265743, TXNDC15, RUSF1-DT,
MS4A4A, SLC24A3, LINC01569, DDHD1, GTPBP4, CYP2E1, PPARA, FTSJ1, CCER1, LOC100422497, ENSG00000226510, SAFB, ENSG00000232480, RNF19B, TMEM74B, LRRC8A, ZNF442, MYLK4, UBE3D, ADAMTSL3, IKZF3, SUDS3, ENSG00000259630, TSG101, C1GALT1C1L,
RTL8A, FITM1, AC112220.2, TRGV3, UBR3, SYS1, AL132642.1, AP001469.2, CXorf58, AC090617.1, ZNF433-AS1, ENTPD3-AS1, SORBS3, LIMD1, ENSG00000266441, ZNF471, ENSG00000283332, PNPO, RNU4-83P, LINC00853, CHRNA6, MAP3K8, SPAG9, MT-TM, DISP3,
CSPP1, ANKRD35, PRRG1, SLC2A5, ENSG00000283528, ENSG00000253196, ZNF133, COL6A2, AGPAT3, ARMC8, ENSG00000227110, AC107294.3, SEC23B, ENSG00000254780, ENSG00000236008, ZNF473, C17orf67, GPR63, ENSG00000224321, LSM12, HUWE1, RFC5, ENSG00000252719, ENSG00000229785, ENSG00000186854,
ENSG00000250387, CD247, ENSG00000270458, ENSG00000229017, TLCD3B, MED13, LIX1, TRAJ4, ULBP3, PRKCH, NOP53, ENSG00000103472, ST3GAL5, ARFGEF1-DT, AC005920.3, HSPA2-AS1, NRCAM, ENSG00000259053, ABCA2, SEC22A, ZNF559-ZNF177, ICMT, STEAP1, ANKMY1, WDFY1,
SERINC2, ENSG00000246250, ZC4H2, CFAP73, LINC01637, TDG, MIR542, ENSG00000251437, LINC02642, LINC01736, ATP6V1G2-DDX39B, IGLV3-19, MED31, H2AC21, TMF1, PGAP6, TRIP4, ENSG00000255921, ENSG00000258748, PRDM16, APH1B, TOR4A, MSRA, APBA3, RPL7P17,
CCDC50, ZNF273, MTMR1, ZNF780A, TVP23C-CDRT4, AC147651.3, LOC105377797, ANXA2, PHOX2B, AC016526.4, MRPS7, NPRL3, TAF11, AC012508.2, GRPEL2, ENSG00000250343, RNF139-DT, ADD3-AS1, ARHGAP25, RNA5SP174, NEDD8-MDP1, ENSG00000224361, ENSG00000230427, SH2B2, AL049796.1,
AUNIP, GFM1, AC090527.3, AZGP1P2, SYT6, CCDC192, MAP7D3, AL359182.1, VWC2, MIR15B, DYDC1, GAB2, RCN3, BRWD1, LPCAT3, B4GAT1, ZNF143, MYCN, TIA1, TMC7, APTR, SLC9B2, RPL13AP19, ATP5ME, LOC124900322,
AC098850.2, DOP1B, MIR7-3HG, LOC100128093, TUBA1B, ENSG00000176124, CACNA1G, CYGB, AL358781.1, AP001505.1, ENSG00000267409, RNU6-1055P, LRRC49, ZFAND4, RND3, INTS6L, LINC02026, RNF216-IT1, CFAP298-TCP10L, MITF, TGIF2, ZNF19, COL16A1, NUP37, AL512380.2,
STT3A, MYO18A, MIR3661, MIR6846, CTDNEP1, RNLS, MIR3649, AC022148.1, MRPS34, MIGA2, GAS2, SLCO4A1, AC243585.2, LINC00838, NFE4, CLYBL, PTP4A1, ENSG00000264860, LINC01144, CLN5, TBC1D9B, BX323046.1, ENSG00000259088, LOC124902860, ENSG00000213707,
TIPARP, SRBD1, HMGN1P13, ENSG00000274310, BBIP1, CCDC86P2, PSMB6, RRN3P1, MIR3944, NDUFB7, ICA1L, TMEM41B, PAX7, ENSG00000235013, BFSP1, PRDX3, LINC01426, TMOD1, ENSG00000197582, ENSG00000271040, PARP3, DUSP22, TLR10, FGD5P1, DEK,
MATN1-AS1, TNFRSF11A, LBX1, FBXO25, ARAF, ZSWIM3, HAL, MOAP1, AL663074.1, SEL1L2, TVP23B, NUB1, ARL6IP1, TRERF1, ZNF169, SH3BP4, AC009396.1, ENSG00000268088, FAABTP, SNRPGP19, PPFIA1, ZNF518A, AL627171.1, EIF5, LRRIQ1,
GNL3L, CRISP3, ARFGEF1, CD86, ARHGDIG, RNF224, ENSG00000227589, STK39, CRX, FAM43A, ENSG00000269304, TUBB, CD274, LOC101927822, PFKFB4, NTAN1P2, SHF, ENSG00000278400, ENSG00000256248, ZNF691, CDH3-AS1, PSPC1, BCCIP, SLC33A2, ZNF398,
DISC1, FAM219B, CTSV, NUP188, WDR81, SHQ1, AHNAK2, OTP, PARD6G, PLEKHG2, XKRX, RPL24, KDELR1, AL592148.3, LINC01082, COX7C, FAM131C, SMARCC2, TLR3, IQCH-AS1, AC004771.4, LOC124907725, AC024884.2, PSME3, ENSG00000275693,
MIPEPP3, MRGPRF, AC108868.1, JARID2-AS1, TCEA1, SPRTN, ENSG00000268643, RAP2B, ZEB1, AP001596.2, ENSG00000276784, UBXN11, ITLN2, SF1, ENSG00000273623, COA7, ORAI2, FBXO36, ATP12A, COX6CP5, ECSIT, CRYM, RAI1, PPARG, AL137060.3,
PLEKHA7, CLIC2, SUCLA2-AS1, PPRC1, MTMR10, ENSG00000257477, JTB-DT, NDRG1, SLC60A2-DT, RNY3, LOC101928894, ENSG00000188002, SLC2A9-AS1, PTS, LINC01551, LINC02848, MIR4638, CDK6-AS1, GRIN2D, LINC02982, DPEP1, DDIT4-AS1, DNAJC11, SPMAP2L, HADHA,
ADPRM, GFRAL, AC068724.1, ORMDL1, MDK, FLT3, JADE1, PCNX4-DT, ZXDB, AC091979.1, PLOD1, ALDH9A1, LRRC37B, PPIP5K2, ENSG00000236617, TMEM263-DT, AC005785.1, AC100793.2, MICOS10, RN7SL337P, CSPG4, MORN5, PDE11A, PYGO2, ENSG00000223398,
DBF4, SEC1P, TMEM231, RNU6-249P, DGKA, APLF, KIF1B, BISPR, OTULIN, AC022098.2, ZNF852, CXCL16, ENSG00000180385, CRIP3, EEF2KMT, EVI2B, SMC4, GREM2, GNPAT, PDZD11, SLC30A3, SSBP3-AS1, RNASET2, LINC01360, MARK3,
ZNF787, KLF9, SHPK, XKR4, PNPLA7, RANBP3, ATP1B2, AL356414.1, INS-IGF2, PRPF38B, ENSG00000273763, DSN1, DLGAP5, ENSG00000269749, LOXL1, ENSG00000253385, PTMS, XRN2, MRPS18A, PCBP2-OT1, FAM53B, AC093248.1, ZCCHC14, HMBOX1, IRF7,
ENSG00000233264, RNU6-847P, BEST3, NCAPGP2, KREMEN1, TSC22D2, PLEKHA2, MSX2, RGS20, ZNF385B, COL4A2-AS1, BMP1, API5, EPDR1, ENSG00000278991, DACT3, CAB39L, AL132711.1, CASP5, DCTN5, NQO2-AS1, PRR13, ST14, OR51L1, FCMR,
CEP15, RNF213-AS1, AL121906.1, DHRS7, AL359258.2, ITPR1-DT, ACTG1, LOC101929270, MRPS28, IL6R-AS1, ENSG00000237978, ENSG00000206120, LAG3, SHLD3, ABHD1, HELB, TMEM175, SLC25A21, RGS12, ELAVL3, SELENOH, CD163, MFSD6, MDC1, ENSG00000249565,
AC007405.3, EMC10, LOC105375303, CCL3, NUDT7, PPP1R3G, SPATA6, AC011498.1, ATOH1, ENSG00000245552, SEMA4F, SCN2A, RGS9BP, A1BG-AS1, ENSG00000227398, ENSG00000258777, HMBS, USF3, ENSG00000224786, LOC101928107, LRGUK, MYEF2, PGCKA1, DEDD2, PXDN,
SOX2-OT, UBE4B, ENSG00000279789, RPS5P5, MLC1, ENSG00000240759, RPS2P31, ENSG00000271029, ENSG00000203709, LCIIAR, ENSG00000225422, FILIP1L, CASD1, ERO1A, RPL34, ENSG00000270808, DENND3-AS1, ARHGAP29, TOMM20L, DEPDC7, PI4K2B, C1orf21-DT, CENPI, WDR53, CATIP,
EBF4, DLGAP4, NPTN, AC017083.1, CCNYL1, NKAIN4, KDSR-DT, PECR, SDC3, AL118522.1, ENSG00000279919, PPIAP56, PAX6, ECE1, DHX34, COX6C, HECTD2, MIR7-3, DMKN, GTF2H4, VPS29, MIR3150BHG, CSGALNACT2, AL355075.4, ENSG00000205794,
RN7SL571P, AC097358.2, TSPAN12, FNDC3B, KRTAP2-4, SLC3A2, AC022167.2, ENSG00000230731, LNCTAM34A, MAGED1, OCM, ENSG00000228624, AC118754.2, NAA38, ENSG00000257415, DHX38, PPP4R4, FRG1FP, ENSG00000283352, APBB3, SLC17A3, RNF181, KIAA0513, FNDC1, AAK1,
SCAMP5, SPACA5, PHF3, KIF26B, RHPN1, TSTD3, MAP3K15, DIS3L, ENSG00000224829, PPP5C, ENSG00000255136, DYNC1LI2, ENSG00000273084, ZDHHC11B, HOXB7, RNU6-554P, ENSG00000230695, ENSG00000273066, SCYL2, AHRR, ARMC1, HTR1A, PANK3, ENSG00000273908, ALKBH3,
H2BC16P, ENSG00000272057, MRPS24, CRIM1, LINC01940, PCDHB11, ZBTB7C, MIR6815, IL17RB, AP007216.1, IGLC5, RPS3, TBP, CAMTA2, TFAP4, TSLP, LZIC, ENSG00000279227, CRLS1, AL592211.1, NFU1, GNE, ENSG00000236208, PAK1, GALK2,
RBM39, RPS3A, P2RY14, POPDC1, ABCA7, AKNAD1, KNSTRN, KALRN, FNDC3A, RWDD1, MIR3180-5, ENSG00000213987, MARCHF3, AC008808.2, ENSG00000124593, AC005726.1, HOXA11, LSS, EDIL3-DT, LINC02029, SACK1H, ENSG00000270996, MYCNOS, OVOL2, ENSG00000215515,
DAPK3, AL354674.1, ACTR3-AS1, MRPL4, ENSG00000253477, APH1A, ACSS3, RXYLT1-AS1, AL162595.2, NAPB, ENSG00000216621, ZNF692-DT, MAPRE2, BCL3, ENSG00000251107, ENSG00000214559, AC004870.4, ARL5C, GLUD1P2, KIN, VPS53, HSPA6, BTD, KCNT2, ARRDC3,
LINC01010, CDH4, WWP1, LCP2, UFSP2, FLVCR1-DT, ZNF888, VIL1, RNU6-1190P, ANKHD1-DT, SCPEP1, CA2, ENSG00000272789, MAP2, SUMO3, DDX27, MESP1, D2HGDH, SCAMP3, ANKRD1, LOC613206, MTND5P11, ENSG00000231294, MT-TC, PGAM1,
RPS3AP44, CFAP97, TBC1D10B, AC005540.1, AC004771.3, WDR73, ENSG00000278013, C12orf42, ENSG00000263884, ENSG00000278966, RPL22, AC009120.2, ZNF816, LY6D, BRMS1, CENPV, ENSG00000232903, CHI3L2, ENSG00000273571, HEBP1, APCDD1, SNORD24, NIPSNAP3A, CROCCP3, CHEK2,
MTMR9, SRSF6, DCP1B, RPS23, RCAN1, ZNF711, EFS, BAIAP2-DT, NQO1-DT, CAPN5, ENO3, FKRP, TRIO, IGF1, ENSG00000233509, FGFR3, GPR135, UBE2QL1, ENSG00000263627, TAF13, PGBD2, CTIF, AC019197.1, TRIM27, S100A2,
TPBG, ATP6V0A1, DPPA4P2, TAOK1, RPH3A, CFAP206, BAZ1A-AS1, BASP1, NDUFAF2, AOX2P, RSAD2, PRR19, ENSG00000279329, NKX2-4, ASTN1, ENSG00000271714, IL9RP5, AC092546.1, ENSG00000277469, GBP3, MAPK10, AC147067.1, ENSG00000282527, CCDC117, AC079385.3,
SYNJ1, GPR37, PRR5L, TUBB4B, ENSG00000248884, UBE3A, CIRBP, UTY, PCYT1A, SUZ12, GEMIN4, ICAM4, ARHGEF9, CCDC88B, RN7SL521P, MIR6825, LSM14A, ENSG00000266149, DPH3, ENSG00000248121, KLHDC8B, B4GALT3, BTC, BOLL, TAPBPL,
TREML1, ENSG00000259869, AC104534.1, ARL10, AC067930.1, AMPH, TBCEL, ENSG00000269307, AL591167.1, PURA, COBL, FCGRT, UCP1, PDZD2, AC124944.1, UBALD1, ID3, H2BC3, MIR103B2, MIR2113HG, SNORA17A, LRRN3, MBNL3, CACNA2D1, ACTR3C,
TRIQK, G2E3, ZNF236, RBM12, BTG2-DT, SERPINF1, S100A6, ZNF804A, MRPS12, PCED1B, TNIP2, ENSG00000281162, HELZ2, EVI2A, ENSG00000237945, SPICP5, ENSG00000234627, PUS3, ENSG00000261427, MIF4GD, RPSAP36, ZNNT1, BPTF, TAF4B, ENSG00000244627,
FOXR1, ENSG00000258290, ABHD12, IFIH1, MEIS3, CUL2, THEM6, RNU4-14P, KNTC1, NUS1, PRKAR1B, GLIPR1L2, PPIF, MRPS31P5, DNA2, LOC101926956, MVK, AC010735.2, UPP1, ADCY5, SMYD5, ARID4B, PANX1, ENSG00000248578, TMEM160,
AFTPH, IGFBP3, DYRK1A, LAMP1, CR2, RBM33, ENSG00000259522, ENSG00000271048, SUOX, ENSG00000224888, MED28P3, MGLL, ABCC1, NUP85
